mitochondrial gene expression
Candida albicans SC5314, Gene Ontology annotations

The process of transcribing and translating the mitochondrial genome (mtDNA) to produce at least a subset of oxidative phosphorylation (OXPHOS) proteins, 2 rRNAs, and mitochondrial tRNAs, which are critical for ATP production. Protein maturation is included when required to form an active form of a product from an inactive precursor form.

Identifier: GO:0140053
Parent terms: is a gene expression
Child terms with annotated genes: mitochondrial RNA processing (7); mitochondrial transcription (5); mitochondrial translation (64)
Aspect: biological process
Evidence codes: IEA electronic annotation; IMP mutant phenotype

Genes annotated directly (2):
- CAALFM_CR03350CA (uncharacterized protein): acts upstream of or within, IEA
- EMF1: acts upstream of or within, IMP PMID:34764269

Further genes annotated to more specific terms (75):
- ACO2 (aconitate hydratase)
- CAALFM_C101530CA (arginine--tRNA ligase)
- CAALFM_C103280WA (mitochondrial 37S ribosomal protein mS35)
- CAALFM_C105400CA (uncharacterized protein)
- CAALFM_C105610WA (glutamyl-tRNA(Gln) amidotransferase subunit)
- CAALFM_C108520CA (mitochondrial 54S ribosomal protein mL40)
- CAALFM_C111880WA (mitochondrial 54S ribosomal protein mL43)
- CAALFM_C112610WA (mitochondrial 54S ribosomal protein mL57)
- CAALFM_C113060CA (uncharacterized protein)
- CAALFM_C114330WA (tRNA-5-taurinomethyluridine 2-sulfurtransferase)
- CAALFM_C201030WA (mitochondrial 54S ribosomal protein uL16m)
- CAALFM_C202120WA (RNA polymerase specificity factor)
- CAALFM_C204790CA (mitochondrial 37S ribosomal protein bS1m)
- CAALFM_C205300CA (mitochondrial 37S ribosomal protein mS45)
- CAALFM_C300420WA (tRNase Z)
- CAALFM_C300450CA (mitochondrial 54S ribosomal protein uL2m)
- CAALFM_C400810CA (putative N(6)-L-threonylcarbamoyladenine synthase)
- CAALFM_C400880WA (tRNA adenylyltransferase)
- CAALFM_C403730CA (tRNA (guanine) methyltransferase)
- CAALFM_C503290CA (mitochondrial 37S ribosomal protein mS37)
- CAALFM_C504710WA (glutamyl-tRNA(Gln) amidotransferase subunit)
- CAALFM_C600390WA (putative serine--tRNA ligase)
- CAALFM_C601050WA (tyrosine--tRNA ligase)
- CAALFM_C602460CA (uncharacterized protein)
- CAALFM_C702160WA (uncharacterized protein)
- CAALFM_CR03400WA (isoleucine--tRNA ligase)
- CAALFM_CR07320CA (mitochondrial 54S ribosomal protein uL29m)
- GRS1 (glycine--tRNA ligase)
- HTS1 (histidine--tRNA ligase)
- IFM1 (translation initiation factor 2)
- MEF2 (Mef2p)
- MRP20 (mitochondrial 54S ribosomal protein uL23m)
- MRP21
- MRPL36 (mitochondrial 54S ribosomal protein bL31m)
- MSK1 (lysine--tRNA ligase)
- MST1 (threonine--tRNA ligase)
- MSU1 (Msu1p)
- MSW1 (tryptophan--tRNA ligase)
- MTO1 (tRNA modification protein)
- NAM2 (leucine--tRNA ligase)
- RPO41 (DNA-directed RNA polymerase)
- RRNL
- RRNS
- SUV3 (ATP-dependent RNA helicase)
- tA(UGC)3mt
- tC(GCA)3mt
- tD(GUC)8mt
- tE(UUC)8mt
- tE(UUC)9mt
- tF(GAA)6mt
- tG(UCC)3mt
- tH(GUG)4mt
- tH(GUG)5mt
- tI(GAU)1mt
- tK(UUU)6mt
- tK(UUU)7mt
- tL(UAA)6mt
- tL(UAA)7mt
- tL(UAG)1mt
- tM(CAU)5mt
- tM(CAU)6mt
- tN(GUU)5mt
- tP(UGG)6mt
- tQ(UUG)6mt
- tR(ACG)3mt
- tR(UCU)6mt
- tS(GCU)3mt
- tS(UGA)4mt
- tT(UGU)3mt
- tT(UGU)4mt
- TUF1 (translation elongation factor Tu)
- tV(UAC)2mt
- tW(UCA)1mt
- tY(GUA)5mt
- tY(GUA)6mt
